Organism: Sus scrofa
Source: Gene Ontology annotations
Aspect: molecular function
Evidence codes: IBA biological aspect of ancestor; IEA electronic annotation; ISS sequence or structural similarity; TAS traceable author statement

Genes annotated directly (3):
- FYN: enables, IEA; ISS; IBA
- MELK (maternal embryonic leucine zipper kinase): enables, IBA; IEA
- SYK: enables, TAS; IEA; ISS

Genes annotated directly: enables, IEA; IBA (21):
SRMS, FRK, HCK, PTK6, TYK2, LCK, TEC, SRC, TXK, BTK, BLK, JAK3, JAK1, ITK, PKDCC, STYK1, BMX, YES1, FGR, PTK2B, JAK2

Genes annotated directly: enables, IEA (18):
- LYN
- CSK (C-terminal Src kinase)
- PEAK1 (pseudopodium enriched atypical kinase 1)
- ABL1
- WEE2 (WEE2 oocyte meiosis inhibiting kinase)
- MATK
- EIF2AK3 (eukaryotic translation initiation factor 2 alpha kinase 3)
- PTK2
- ZAP70 (zeta chain of T cell receptor associated protein kinase 70)
- TNK1
- FER
- ABL2
- RIPK2 (receptor interacting serine/threonine kinase 2)
- TNK2
- WEE1 (WEE1 G2 checkpoint kinase)
- MTOR (mechanistic target of rapamycin kinase)
- BAZ1B (bromodomain adjacent to zinc finger domain 1B)
- FES

GO term: non-membrane spanning protein tyrosine kinase activity
Catalysis of the reaction: ATP + protein L-tyrosine = ADP + protein L-tyrosine phosphate by a non-membrane spanning protein.
Identifier: GO:0004715
Parent terms: is a protein tyrosine kinase activity
